Disease: liver carcinoma
Species: Xenopus tropicalis
Database: Alliance of Genome Resources disease annotations
Description: A liver cancer that has material basis in epithelial cells.
Identifier: DOID:686
Parent terms: is a carcinoma; is a liver cancer
Child terms with annotated genes: hepatocellular carcinoma (463)
Further genes annotated only to more specific terms: 459
Evidence codes: IEA electronic annotation

Associated genes (6):
- atp7b (ATPase, Cu++ transporting, beta polypeptide): implicated via orthology, IEA based on Atp7b (Rno)
- pdcd10 (programmed cell death 10): marker via orthology, IEA based on PDCD10 (Hsa)
- hras (HRas proto-oncogene, GTPase): implicated via orthology, IEA based on Hras (Rno)
- il10 (interleukin 10): implicated via orthology, IEA based on IL10 (Hsa)
- nras (neuroblastoma RAS viral (v-ras) oncogene homolog): marker via orthology, IEA based on NRAS (Hsa)
- hmbs (hydroxymethylbilane synthase): marker via orthology, IEA based on Hmbs (Rno)
